# Hmx1

Organism: Mus musculus (genes given as human orthologs)
Source: Harmonizome dataset JASPAR Predicted Mouse Transcription Factor Targets 2025
Set type: transcription factor
Association: target gene-transcription factor associations predicted using known transcription factor binding site motifs
Measurement: association by computational motif search

Genes (1895):
SYCP3, SPIN2B, VN1R5, PRAMEF7, ZNF34, DEFA6, OR4C15, OR8K3, OR5P2, CLDN34, PRL, RBMY1D, ALYREF, TAS2R14, MSANTD5, OR8G5, MRGPRX1, IFNA7, SLC22A9, OR5B3, OR2AG2, OR4A16, SPOP, CWC22, OR5H15,
CSTA, KLRC1, OR7G2, PCDHB5, EIF1AY, OR4B1, SSX4B, CYP3A5, OR5T2, ZNF429, OR10AG1, TAS2R10, SERPINB3, KLK1, SERPINB9, POTEA, OR8H3, OR2AK2, OR5AL1, FPR2, OAS1, OR14C36, OR14A2, HSD3B1, OR7D4,
OR4D10, SIRPB1, KRTAP4-5, OR7G1, KLRB1, OR7E24, LPA, OR5K4, PCDHA4, OR4C46, KRTAP10-11, OR2T5, SPATA31F1, SLCO1A2, LY6S, OR5D18, MNDA, OR8D1, SULT2A1, OR5K3, NLRP4, OR5W2, OR5D3, APOBEC2, OR4C12,
PZP, OR4K15, OR5L1, PCDHA9, OR5K2, OR4C11, PRSS2, GSDMC, HAVCR1, ZNF724, MAGEB6, CRISP3, IFIT3, ERMARD, OR4X2, PCDHB4, LRRC19, NLRP9, RNF113A, DUSP28, DNAH7, IFIT1B, VN1R4, COPS2, UGT1A6,
KRTAP4-3, CLEC2D, CHIA, SRP54, FAXDC2, ZNF775, OR5AC2, SLC60A2, OR2AP1, OR8A1, OR2A14, OR5T3, CCL21, DSG1, RGS18, IRGM, OR6C1, OR5B12, TRAT1, DDX18, OR10Q1, TAS2R13, MMP12, MMP27, OR6C70,
OR8D2, BPNT1, CDH19, H2AB2, OR2AJ1, CES2, PP2D1, OR1B1, OR4L1, NAT8, OR5M9, ST20-MTHFS, OR7A17, MPG, LILRB5, OR2H1, PLSCR1, TAS2R42, CDC5L, TCP10L, KHDC1L, OTUD6B, OR10S1, PMEL, PKD2L2,
ANKRD37, TRIM43B, BCL2A1, HNMT, TMT1A, OR5M11, ADCY8, ANXA10, OR2A1, MSTN, CLEC4C, PREPL, NHLH2, OR6C2, PLPPR2, CPVL, DDX56, CRTC1, MFN1, OR11H4, CD163, OR10D3, H4C15, TAAR8, AGTR1,
DMD, GZMB, SPINK9, DEFB107A, H2BC4, ISOC2, COPS3, IL17D, P2RY14, SHCBP1, STEEP1, KNSTRN, MTFR2, CES1, TP53RK, GAL3ST3, CASP12, IQCJ, ZNF845, ASDURF, OR52N4, SPAM1, FAM9B, OR10G9, SAP18,
MTFMT, VEGFD, HIKESHI, IL2, PHGDH, SLCO6A1, OR6C3, THOC1, TMPRSS7, CHRM2, PLIN4, OR5AN1, FMO4, MAGEA10, OR2Y1, ERICH5, AXDND1, CD200R1, MED12, YIPF4, H2AL3, GRM5, VPS25, RUNX2, OR8B12,
TBC1D7, MSR1, OR6C76, OR4F17, TAC3, OR10G6, TCL1B, ARHGAP36, LAMA2, L3MBTL1, CDC25A, OR56A3, OR4F29, MMP1, MRPS35, COX7B2, CAPZA1, DEFB116, NMT1, CEACAM18, REG1B, MYO1E, OR2W1, GLIPR1L1, FANCL,
OR8U3, HDAC9, SP8, OR10W1, CASP1, RMND1, DCPH1, UBR3, OR5M1, GPR18, TENT5D, NECAP1, BRMS1L, FMO1, MS4A6A, SPINK5, TAS2R46, PHEX, CDC42SE1, STEAP4, TMEM62, DCAF7, MBIP, DMTF1, RLIG1,
MRPL32, ATG4A, SAMSN1, PSMA8, TFEC, GP2, TMEM232, SLC22A14, ZNF780A, DPT, OR8I2, ELL2, UGT2A3, ZC3H7B, BBS9, GUCA1B, SLC48A1, ARMCX1, ZNF536, MRPL11, OR11G2, SPPL2A, TDO2, GPR52, KYNU,
RHOG, FBXW12, TMPRSS11E, ACSM3, GFRAL, PFKM, OR4C16, PRPS1L1, OR52A5, TEFM, TMEFF2, PHYHIPL, PCDHGA5, GMNC, ERMAP, SELENOI, DCX, CSMD3, FGF10, KLHL24, C5, ZNF561, RRH, CEP43, OR9I1,
CS, GATB, SULF1, TRIM6-TRIM34, DEFB103B, SAMD9L, EXOC1, OR1D2, OR5P3, HOOK2, OR51F1, ASZ1, DYNC1I2, PCDH20, CRISP1, OR9H1, FAM50B, PRR23B, TGIF2LY, MPZ, SLFN12L, OR2V2, DAW1, MICA, TFEB,
MEF2C, ADAR, ERVFRD-1, PPP1R3C, ZNF519, MS4A5, TRMU, MID1IP1, KIF3C, PHTF1, OR2T35, DCTN2, CCDC59, SRFBP1, FCER2, FOXN3, MRPS21, CAPN13, SH3D19, OR2T7, ZNF250, ANGPTL1, RMDN2, UGT2A1, CWF19L2,
RAB36, SAP30BP, RECQL5, TOP2A, FBF1, ZNF233, CLEC10A, FDCSP, SPATA31H1, CUBN, OGT, MLH3, NUP160, OR6C6, MDM4, CASK, PPP1CB, AGTR2, NFIA, SLC26A3, ASB14, ATP11B, SH2D1B, GRAMD1C, EPC1,
RNF128, LPAR6, ADH7, FAIM, EYA1, JPT2, SMIM40, SKIDA1, CTXN2, TMCO2, DCAKD, SPATA7, STX8, CD53, SRL, OXNAD1, SMOX, CNGB3, OR52N2, A1CF, TLR4, PKIG, SPATA9, DDO, UGT2A2,
GPATCH3, FBXL5, SOAT1, DCAF17, NCKAP5, CXCR1, PPP1R2B, ZNF317, PPP1R12A, PPT1, EPGN, PGAP1, OR5I1, SUSD6, SIRT1, SRMS, CNGA1, TAFA1, PCDHA5, NTAQ1, NUCKS1, LMF1, IDO2, YTHDC2, TET3,
KRTAP4-12, HMOX2, MAD1L1, NUDT1, RAET1E, DPH6, SFT2D1, SPATA31G1, SULT1E1, MRPL41, DRGX, PUS7, OR51B4, METTL2B, RPL29, RPS6KA5, VPREB1, LYVE1, MRPL9, SDHAF4, NUTM2F, MDFIC2, C4BPA, GALNT5, SLC10A2,
OR5AS1, IL10, SLC25A30, NSFL1C, ZNF750, MC2R, PCDHA2, ASB12, HBE1, TENM4, PRSS58, METTL17, GALK2, CDKN3, NUAK2, OR13C3, CPAMD8, AS3MT, LIPT2, RBM44, FZD2, RLBP1, ERCC3, OR11H7, ABCA8,
AIFM3, OLR1, DRD3, B4GALT7, SERPINB13, CLHC1, MAP2K7, SYSRN, CHGA, CALHM5, ERMN, RSBN1, SMPDL3A, TMEM167A, TRPM8, HJURP, PIGC, RORA, ANG, ANKRD44, SHLD2, OR9G4, IL6ST-DT, PRRC1, STIMATE,
RPLP1, MAPRE2, PGCKA1, HSD17B7, B3GNT5, WDR72, OR2A2, SCN3A, SLCO1C1, BPIFC, PCM1, OLFM4, HOXB4, ALDH1A1, CHODL, CLEC16A, OR3A1, KNL1, OR8G3, GBP2, SERPINB6, XCR1, OR5M3, MED19, F9,
ST8SIA3, OR4K2, PDHX, OR8K5, LMBRD1, ELMOD3, RETSAT, CDC14A, LRRTM4, SCG2, CXCL3, PCED1B, PCDHB6, RSPH3, PLIN1, SLC35F6, ANKRD40CL, SERPINA9, OR6N2, TMEM126A, SYT3, NFKBIZ, S100A2, ERCC5, ASTL,
DKK4, IPMK, HTR2C, MPHOSPH8, SERPINA1, SNX11, NTN1, MDC1, MUC20, STK24, AGR2, OLA1, CIMIP1, DHRS3, KLHDC1, NR1I3, LBX2, TEPSIN, NDUFAF8, CST9L, KIF4A, AQP4, DTD1, TRIM31, MLKL,
OR6X1, CLINT1, ALKAL1, AP3B2, CBY2, C1S, PCDHA3, KIFBP, WDR47, FBXO7, NOX4, PCDHGA7, CTDSP1, DYNLT1, SLC24A1, PLK4, UQCRC1, C2CD5, PCDHA8, BCL11B, ANO2, RBM41, SOX6, SEMA4F, AQP6,
HIPK4, ZCCHC13, ACACA, TADA2A, TMEM35B, CPT1A, TAMM41, RPL27A, EXOC6, PSMA4, DAD1, RBMXL1, CDH9, TMEM45A, OR5B2, SCO2, LPAR4, IMPG1, BPHL, HESX1, KCNH8, FAM236B, RAB18, EXOSC1, GDPD4,
TNFRSF10D, BMP2K, BMP5, LDLR, PSMA2, OR4C45, CYLC1, TIMM17A, CHRNA5, OR4P4, GLIPR1L2, NME7, ANKUB1, KRT28, CFAP58, RIPPLY2, ETNPPL, MAGIX, GTF2H2C, TSACC, CCT3, POT1, CHGB, POLR1A, PCDHB1,
GABRG2, VPS4A, SNAPC1, PLEKHA8, ARHGAP9, DEFB136, KBTBD7, NOXRED1, FCER1A, EIF4A3, ATP6V1C1, CCL22, CYP4F12, TEX47, NEDD9, A2M, PDZD11, TOMM22, IPPK, OR51I1, ZBBX, OR4K1, PLPP3, MGST3, H2BC13,
MSRB2, KIDINS220, DESI2, ACTRT1, POLR1F, FAM228B, LOC107987479, CERKL, NEUROD1, CEP44, FBXO8, ALDH7A1, LSMEM1, FEZF2, SLC35A2, BLTP3A, MCTS1, NANS, ATOH7, SMIM45, PACSIN3, RIGI, MAOB, ITM2C, H2AC4,
OR10A3, CCL27, CD163L1, ADAM7, MOSPD2, KDM4C, DDIT4L, POLK, CERT1, PLCD4, HELB, NIPSNAP3A, CPSF7, ABTB3, VAMP4, OR10AD1, SELENOT, MUSK, GPR157, EHBP1, TNFSF15, NLRP14, RNFT2, SPRING1, STRIT1,
CDADC1, RBPMS2, C1QTNF7, LBX1, OR6K6, MPPE1, PFN4, GANC, RNF17, ABCB5, GLTPD2, POLN, HAUS3, INSIG2, GTF2H3, EIF2B1, WASHC4, CDKAL1, EPS8, ARHGAP29, OR6K3, EDRF1, OR52R1, SLCO1B1, LRRC10,
LARP4, RESF1, ARHGEF7, UGT3A2, ATG10, SLC26A8, AGBL4, TPRG1, ANO3, EML4, RFXANK, SLC38A11, RPLP2, L3MBTL4, USH2A, ADGRG4, KCNMB3, PIN4, CD300LG, LRTM3, OR8B3, HOXB6, CYP4F8, GOLGA4, C4A,
S100Z, DMAC1, NDUFAF5, ESF1, RPL36AL, ZKSCAN4, MLF1, TMEM207, MOGAT1, CETN3, FRK, TMEM225, ADGRF4, HNRNPH2, PLA2G12A, SLC38A1, MORF4L2, SERPINA3, CORT, LYG2, HNRNPM, SMIM12, GCG, ZCCHC7, MYH8,
VWA5A, FAM177A1, BMX, GUCY2C, RHBDF2, PHF6, ZNF146, UBP1, DDIT3, CBR4, THOC2, GCNT1, MRPL13, OPN5, PNMA6F, RNASE3, TENM2, PTRH2, METTL21C, BBS1, ADHFE1, PRSS50, AP5M1, LIPM, RMP64,
MS4A8, RWDD3, RFC2, NALCN, POLE2, KLHL8, SMNDC1, SLITRK1, AGXT, TERF2, IGSF1, RPL28, HMG20A, PRRG4, FSHB, DNAH5, MRNIP, SLC25A17, CEP135, RBM22, CTSK, VLDLR, MBD3L5, VPS41, LPIN2,
KIF2A, TRIM16, MIER1, FGF13, OR6K2, TYRP1, CDK14, SLC17A3, OR52B6, OR5F1, MRPS2, OR51C1, SMCO1, UCHL3, SKA1, SELENOP, IFNB1, SULT6B1, CCDC78, LSM10, TMPRSS15, LRRC9, ZBTB12, PRPF40B, IL1RAPL1,
ITIH5, GJB2, ASPG, PML, SLC24A4, PKHD1L1, PLAA, SLC11A2, LMAN1, DENND4A, MAP3K4, HAO1, TMEM106B, ZSWIM8, ALPK3, LIPH, CPSF6, CENPW, QTRT2, OR51A7, OTX2, TMEM260, NUP35, PTH2R, RTCA,
SEC23IP, OR4K5, MTRR, ANKS4B, OR56B4, DHDH, ZNF397, EXOSC4, MAGEB18, NUS1, STK25, EVX2, PRPF6, CNOT11, TAF8, OR8U1, TBC1D22A, LRRTM3, FSCB, JMJD1C, BUD13, ABCC12, ACAD10, TJAP1, OCM,
MYRFL, NEK4, NFXL1, GARIN1A, CCDC198, ZKSCAN5, TULP3, EPHA3, SVIL, RPS27A, NEK9, SUMF1, PCDHGA4, MRPS33, SFT2D3, ZNF414, SQOR, MALSU1, HDAC2, PCDHAC2, ZFP69, YPEL1, SIAH3, UGCG, ADD3,
COX17, OR10G3, HORMAD2, DYM, SLC25A5, NDN, TOMM70, PHAX, TMBIM1, PLXNA2, DHX8, MYO5B, WDR36, LRRC8B, MEP1B, MAGEB5, XBP1, EPDR1, AFAP1, EPPIN, GATA1, HTR3B, TMEM74, NRDE2, TMEM182,
PPIF, AKAIN1, ACSM1, ATG4C, KIFC3, TLR8, FAM53A, OR2A12, MIOX, INHBA, HOXD8, TMEM213, MRTFB, ECD, FAM149B1, UPF3B, CYP4V2, EME1, SAYSD1, TUBB4B, PLD3, HCFC1R1, RBM25, PRR18, PPP1CA,
CKS2, PCDHGA11, CYP4F2, D2HGDH, ADAM28, EPHX4, MAP1LC3A, KLRK1, ADCK1, CXADR, ZFP82, MEDAG, OPLAH, CDH12, TBPL2, CCR1, USO1, ANKRD61, NOM1, ACTL10, GRAMD2A, PAQR8, OR1S2, XPOT, STK31,
RERE, SEC62, ANKLE2, HEMK2, CCDC186, USP7, PPY, SLC12A5, CTRB1, B4GALT3, FPGT-TNNI3K, SNAPC2, IFT81, SLC9A4, ZNF207, IP6K1, DPY30, CPNE2, SERPINI2, PCDHGB1, FAM111A, VXN, TXNL1, WDR7, CYP2A7,
SOCS6, PPP1R3A, CLEC12B, STRC, CYP11A1, GALM, ART4, VPS45, SPAG5, SATB2, ST6GAL2, CYLC2, PNO1, KIF4B, KDELR2, GJD4, CATSPERE, ID2, NAPRT, VSTM2A, USP9Y, CD320, STAT2, CHIC1, MAGEC3,
HDGF, ATP11C, TMEM218, COG7, FOXL1, DDB1, TKFC, GLS2, KTN1, SPEF2, VWC2L, TYW2, SLC34A2, EMC2, PNKD, ATP13A3, CPAP, LRIF1, XPO6, GPR141, CASTOR2, TPGS1, PCDHGB5, ARSJ, PIK3C2G,
ARHGAP28, ZNF213, XRCC6, CCDC174, SERPINA6, XRCC5, TUBB, RNF141, REG1A, ENO4, HSPA12A, STX19, KRTAP3-3, SLC9B2, SLC4A5, TMEM63C, HSD17B3, CARMIL3, SPAG16, AMIGO2, BNIP3, APBB1IP, CAMK1G, TMX2, CCNB2,
STOML3, NMD3, ZNF483, TRIM29, TNN, FAM237B, RNASE4, PRNP, OVGP1, THSD7A, CFAP44, MRPL50, MED28, ZNF277, DOCK4, ANKRD22, CAV3, ZNF239, IFI44, MAP3K8, ST7L, MIURF, FAM43A, MAPKAP1, CYLD,
POPDC1, CCNDBP1, LUM, ERRFI1, KRTAP24-1, OR56A4, ITGA6, ECI2, E2F2, OOSP2, TSPAN6, CIITA, BAAT, NCAPG, ARFIP1, ABHD4, EIF2D, ABL1, PHF11, DEPTOR, NAA20, SMCO2, DEFB135, HMGXB4, SYCP1,
WFDC11, MRE11, DRC8, KLB, SH3RF1, ORM2, HLA-DOB, OR2D3, VSNL1, SERPINB1, MASTL, IKZF2, EFCAB14, DPPA3, NPHS2, FBN1, DSPP, IMMP2L, EXD2, CSRP2, SLC35H1, DFFA, SLC25A38, ZNF420, PI4K2B,
GPX6, UNK, ZC3H13, SPATA13, HAS2, GLYAT, MFAP1, WDR74, GNRH1, HELT, GJD2, PPIP5K1, TBX22, BTN1A1, OR10A2, TUT7, LHFPL7, C1QL2, RXFP2, CCDC172, TTR, SEMA3A, FBXO47, ARAP2, PLS1,
A1BG, DHRS7C, FYN, POLR2M, HSD17B4, CD28, DBF4, CATSPERB, DMAC2, FGF7, CDH20, PCDHGA8, SLC6A2, FAM90A19, AGTPBP1, NAA35, APOL6, SRSF4, AKR1B10, NUF2, AASDHPPT, SPATA32, UGT1A7, ALKAL2, BORCS5,
DEFB110, FAM47E-STBD1, CD79A, ZC3H14, AGMO, NBDY, PTX3, KITLG, PCDHGA10, OR10X1, PLG, CFHR1, NRK, CSTF2T, DNAH8, ZNF334, SELENBP1, TP63, OR4E1, IGFN1, TMSB4Y, OR4N5, OR1N1, CAVIN4, S1PR2,
MRO, RAB38, TNFAIP6, ZNF212, RBM11, GEMIN8, ZSCAN22, UQCRC2, KARS1, EBF2, ERC2, DSG3, TXNDC12, MOCS1, ANKRD6, TRAPPC3L, SPAG6, NRN1, FUNDC2, F8, TSC22D2, SHISA3, KRTAP13-2, ANKRD40, CLEC6A,
CUL2, ZNF329, OPN1MW3, MND1, FAM171B, PRKAB1, OR4A47, TNFSF4, MFSD12, MMP25, GPLD1, THEMIS, OR2J2, SLC7A3, SND1, MVD, DERL1, CYCS, PDIA6, TMEM69, CWC25, EZR, MYBBP1A, SLC13A1, OR6F1,
GPR143, OR5C1, TMX1, CUEDC2, AADACL4, CEP128, IFRD2, LRRK1, RND2, ADAM20, ZBTB33, DDI2, SGPP2, TICRR, NANOS1, ITM2A, HDGFL2, NDUFA12, MTA2, MACC1, KLF8, FANCI, SPTLC3, TPPP2, MTX2,
LOC105378220, RDH16, NWD2, SLITRK6, CTF1, LGALS4, TTLL1, CRIP3, EEF1AKMT4-ECE2, FANCC, GMPS, TSPYL4, DTYMK, TNMD, METTL25, IFNE, MMGT1, CETN2, NSDHL, TM4SF4, MTCL3, H3-4, OR4X1, PTER, COLEC10,
SCN10A, OR8K1, M1AP, RREB1, ASAP3, SNAPC5, SDR9C7, AICDA, SEPTIN6, CDC25C, SPINT4, DIPK1C, DOCK8, TMC1, FCHSD2, ZDHHC16, CCDC17, GPR183, ACTR10, BBOX1, SPICE1, CNDP1, DCLK2, CENPC, FBXO46,
ARHGAP23, PICK1, AOC1, FCGR1A, BHMT, MTDH, INTS2, SMYD4, USP11, TSC1, MZB1, RNF19A, HNRNPC, OOSP1, BTG4, CXCL6, HS3ST1, ADAMTS16, MRPL4, KERA, PSMC3IP, ACOT1, NDC1, KIAA1143, KIF15,
IBSP, OR2L13, UBAP1L, CD80, SCN2A, TSHB, COL4A5, ARHGAP12, APOBEC4, PTP4A1, MRPL35, MAP2K5-DT, NDP, TRIM5, UBL4A, SYCP2, MFSD11, SNX19, RBMX2, IL5RA, PARP16, GPR22, TGM4, LIPF, COLEC12,
SHROOM3, MAGEB16, SCPEP1, FAM171A2, ATOSA, CDK16, NDUFB1, SEPTIN11, ALAS2, MKNK2, CST3, GRB14, IL33R, SLC37A4, CLDN10, NDUFA3, ENTHD1, HAX1, MINDY4, SHKBP1, CXXC4, ALG8, CABYR, FAT1, TTC4,
OR2K2, DPPA4, GIPC1, GPM6B, GIMD1, NUTF2, PBK, SUPT3H, TBC1D15, SUN3, SORBS2, LGALSL, HEBP1, FAM234B, TAF2, ADGRL4, FSHR, KCNAB1, SERBP1, BORCS8, SIGMAR1, MED27, CHCHD3, PCDHB3, BOP1,
SH3BGRL, LGALS3, BMPR2, TESMIN, LDB2, OR6B1, PDRG1, CBLL1, AKR1B1, H2AP, KCNH1, CNOT10, CLCNKA, UPRT, KPNA2, ANO1, SFSWAP, PIGK, DUX4, OR6S1, GJB1, OR56B2, POU2F2, CITED4, ALDH4A1,
FBXO34, H3Y2, TBC1D19, OR10C1, FAM110D, KLK13, OR13A1, THG1L, GP6, BCL6, PEX19, TAF1C, TMEM212, C1QTNF1, WDR6, CD19, DPP6, STYX, DNTT, FIBP, PIAS2, LRRD1, COXFA4, NPR2, ATRAID,
BANK1, AGA, UCMA, PSMD9, PARPBP, NUP37, VWF, ECHDC3, CCDC32, BTBD6, FGL1, EEF2K, PPP1R3G, SLC6A20, SPINK1, EXOG, BLZF1, GNAT3, TMEM192, WFDC2, TPST1, TGM7, AP4S1, UFC1, NUBP2,
PMCH, NDUFB7, LUZP2, ODAD4, COPS8, TAS1R2, PPM1G, SEMA3E, AMOT, PYROXD1, CDH6, NPB, LNX1, FNDC7, COPS6, ARPC5, EXOSC9, TGFB1, MTFR1, CSPG5, NDUFA2, ORMDL2, OR9K2, SEC61G, PHF5A,
DMAP1, OXSM, GCFC2, CCDC62, TMPRSS11F, DRC11L, WDR77, RPP14, HTD2, ERO1B, ATAD1, SERPINA7, AOX1, RB1CC1, B3GALT2, GPX2, TIMM8A, OR6B3, MYCBP, ASH2L, LY6G5B, TIGD4, OR52K2, TMUB2, IRF5,
TYSND1, GZMK, PDE5A, CCNC, NIF3L1, MPEG1, GPR87, SCGB3A2, TBC1D14, HNF1A, LRRC52, SYTL5, ELL3, HOXD11, NCR1, POLR2F, SYP, OR8B8, NAT10, CD4, SIPA1L3, HGD, FLG2, RIMKLA, LRP12,
ASCL3, SPATS2L, CALHM4, COX6B1, ADAMDEC1, OR9Q1, GPA33, TXNDC11, FMR1NB, APOL3, SPATA31A1, PLPPR5, PRSS57, ABCF3, ELAC2, RHBDD1, SPINK13, OR4C3, CRYL1, PSMB4, TNRC6A, CAPZB, ANKLE1, OTOL1, CLDN16,
THADA, ACYP2, P2RY1, SOX5, MINDY1, MEIG1, KRTAP11-1, SWSAP1, OR52E2, RNF168, GSR, PRSS37, KLK12, ELF4, GFM2, NSA2, UQCRB, KBTBD11, IKBKG, FYTTD1, MYCBP2, ANKRD35, PPM1N, CLPX, RHAG,
MRPS6, MAP6D1, DRC7, SLC35B2, ATG4B, PKN1, SPINK7, SDHA, KRTAP13-3, SLC43A1, PPIG, RNF43, TRPC6, TFRC, OR52H1, NHERF4, AURKAIP1, PDPR, GCNT3, KCNJ13, TMPRSS4, USP21, CRIM1, P2RY13, CMTR2,
OCRL, GNAT1, CD300LF, OR2W3, SRPK2, CELA2A, ITGA10, ZNF395, NEU4, CYFIP1, SLC17A5, CTBS, POC5, ANKRD31, MC3R, POGLUT2, PCSK1N, TSR2, ZNF597, POU3F3, LARP7, CDCP2, C1R, NR6A1, PSMA5,
UTP14C, MAN2C1, IL23R, OPN1SW, CRACD, SLC7A9, FOLR2, CELA3A, TM4SF19, IHO1, SHISA5, ENPP3, PLCXD3, CMTR1, TCAIM, CPA5, ARL2BP, SMIM18, CCDC106, MORC3, PPP3R2, ZNF865, MTERF4, ELP2, PCDHB12,
UBAP1, CPA1, ZNF274, PDGFRA, KRTAP5-11, TRAPPC13, SHLD3, JSRP1, FAXC, E2F4, TNRC6C, ANGPTL7, ZMYM5, LAMB3, POLR3F, GYPE, FNBP4, ARHGAP30, DEFB4B, FKBP5, CNTN5, HDHD5, BGLAP, SHOC1, ZFHX4,
PDHB, ING3, TMEM70, ZNF692, PARVG, GOLGA3, POLR3D, WDR17, IFI44L, FUBP3, RIPK2, CHD9NB, MPLKIP, MTPAP, PENK, PADI4, EPHA7, SLC12A6, TNRC6B, CNGA2, UBE2Q2, SNRPD2, ZNF558, RFTN2, A3GALT2,
ANTXR1, CDC20B, KMO, PCDHGA1, SCPPPQ1, WFDC8, IGIP, CHL1, DYNLT2, AGK, GMEB2, OR52E6, CCL23, MINDY4B, MANF, RSU1, PIGG, SHCBP1L, KCTD18, INF2, DDX3Y, AHSP, RDX, ASB11, ACOX3,
PLPP1, PFKFB2, OR1Q1, TTC27, JAGN1, AGAP3, CNTNAP2, TWIST2, PCLO, WBP1L, FBXO4, FRMPD4, SSU72, PON3, TGIF2, RBM33-DT, SH3GL2, DDX60, PATE4, KRTDAP

Link: https://ncbi.nlm.nih.gov/gene/15371
